Adipogenesis WP1331
Danio rerio, FishEnrichr library WikiPathways 2018

Set type: genes taking part in a curated pathway

Genes (91):
adipoqb, agpat2, agt, ahr1b, bmp1a, bmp2b, bmp3, bmp4, borcs8, bscl2, cdkn1a, cebpa, cebpb, cebpd, celf1, cfd, cntfr, creb1a, ctnnb1, cyp26a1, cyp26c1, dvl1b, e2f4, ebf1a, egr2b,
epas1b, fas, foxo1a, frzb, gadd45ab, gadd45ba, gata2a, gata3, gata4, gdf10a, gh1, gtf3aa, hif1ab, hnf1a, id3, igf1, il6st, ins, irs1, klf15, klf5a, klf6a, klf7a, lepa, lmna,
lpin1a, lpin2, lpla, mbnl1, mef2aa, mef2cb, mef2d, mif, ncoa1, ncoa2, ncor1, ncor2, nr1h3, nr2f1a, nr3c1, pck1, pck2, plin2, pparab, ppardb, ppargc1a, ptgis, rb1, rbl1, roraa,
rxraa, scdb, serpine1, smad3b, socs1a, sp1, stat1a, stat2, stat3, tgfb1a, trib3, wnt1, wnt10b, wnt5b, wwtr1, zmpste24
